Relations of Homo sapiens TEDC1 in curated interaction databases, through Pathway Commons

TEDC1 interacts with ALOX5 (IntAct/BioGRID) [PMID 28514442, 33961781]; APEX1 (BioGRID) [PMID 28986522]; AR (BioGRID) [PMID 32814769]; ATF2 (BIND) [PMID 15546613]; ATG7 (BioGRID) [PMID 33961781]; AVIL (IntAct/BioGRID) [PMID 28514442, 33961781]; C6orf118 (IntAct/BioGRID) [PMID 28514442, 33961781]; C6orf141 (IntAct/BioGRID) [PMID 28514442, 33961781]; CAPN2 (BioGRID) [PMID 33961781]; CCDC183 (IntAct/BioGRID) [PMID 26186194, 28514442, 33961781]; CDC16 (IntAct/BioGRID) [PMID 28514442, 33961781]; CEBPG (BioGRID) [PMID 33961781]; CFAP184 (BioGRID) [PMID 33961781]; CIB2 (BioGRID) [PMID 33961781]; DCTN2 (BioGRID) [PMID 34079125]; DDIT3 (IntAct/DIP/BioGRID) [PMID 18330356, 20562859, 33961781]; DISC1 (BioGRID) [PMID 33961781]; DUSP16 (BioGRID) [PMID 33961781]; E2F1 (BIND) [PMID 11799067, 15706352, 15731768]; E2F2 (BIND) [PMID 15706352]; E2F3 (BIND) [PMID 15706352]; E2F4 (BIND) [PMID 11799067, 15525513, 15706352, 15782160]; EFNA4 (BioGRID) [PMID 33961781]; ELK4 (BIND) [PMID 9130707]; ENPP6 (IntAct/BioGRID) [PMID 26186194, 28514442, 33961781].
TEDC1 interacts with FKBP5 (IntAct/BioGRID) [PMID 25036637]; GMNN (BioGRID) [PMID 33961781]; GPR182 (BioGRID) [PMID 33961781]; GSDMC (BioGRID) [PMID 33961781]; HNRNPH1 (BioGRID) [PMID 26760575]; HSPA1L (BioGRID) [PMID 33961781]; HSPA2 (BioGRID) [PMID 33961781]; HSPA6 (BioGRID) [PMID 33961781]; HSPA8 (BioGRID) [PMID 33961781]; IFT70B (BioGRID) [PMID 33961781]; IL17RA (IntAct/BioGRID) [PMID 28514442]; JADE2 (IntAct/BioGRID) [PMID 26186194, 28514442, 33961781]; JUN (BIND) [PMID 15546613]; JUNB (IntAct/BioGRID) [PMID 28514442, 33961781]; KRAS (IntAct/BioGRID) [PMID 26496610]; KRT2 (BioGRID) [PMID 33961781]; KRT31 (BioGRID) [PMID 33961781]; KRT38 (BioGRID) [PMID 33961781]; KRT39 (BioGRID) [PMID 33961781]; LARP4B (BioGRID) [PMID 33961781]; LDLRAD1 (BioGRID) [PMID 33961781]; NCAPH2 (IntAct/BioGRID) [PMID 28514442, 33961781]; NPTN (BioGRID) [PMID 33961781]; OGT (BioGRID) [PMID 32994395]; OTOA (BioGRID) [PMID 33961781].
TEDC1 interacts with PPP4R1L (BioGRID) [PMID 33961781]; RAMP2 (BioGRID) [PMID 33961781]; RBL2 (BIND) [PMID 15525513]; SMYD3 (BIND) [PMID 15235609]; SNAPC4 (BioGRID) [PMID 33961781]; SRF (BIND) [PMID 15610731]; TEDC2 (IntAct/BioGRID) [PMID 28514442, 33961781]; TNIP2 (IntAct/BioGRID) [PMID 30561431]; TPTE2 (IntAct/BioGRID) [PMID 28514442, 33961781]; TRAK2 (IntAct/BioGRID) [PMID 26186194, 28514442, 33961781]; TRIM52 (BioGRID) [PMID 33961781]; TUBE1 (IntAct/BioGRID) [PMID 28514442, 33961781]; USP28 (BioGRID) [PMID 33961781]; XPO1 (BioGRID) [PMID 26673895].